microRNA set: Zdhhc21
Species: Mus musculus
Database: miEAA, NPInter mature

microRNAs (2):
mmu-miR-329-3p, mmu-miR-362-5p
